# Acute myeloid leukaemia progression

Organism: Homo sapiens
Source: DisGeNET, all sources
Class: Neoplastic Process

Score below 0.1, mostly text-mined (9):
RUNX1, CEBPA, HMGB1, PRKAA1, PRKAA2, PRKAB1, SRSF2, HMGA2, TET2

UMLS: C1737261
